Organism: Saccharomyces cerevisiae S288C
Source: Alliance of Genome Resources disease annotations
Evidence codes: IEA electronic annotation

Associated genes (1):
- FKH1 (forkhead family transcription factor FKH1): implicated via orthology, IEA based on FOXC1 (Hsa)

Disease: Axenfeld-Rieger syndrome type 3
An Axenfeld-Rieger characterized by an anteriorly displaced Schwalbe line, the presence of another ocular anomaly (hypoplasia of iris stroma, corectopia, or iridocorneal adhesions), and nonocular anomalies including maxillary hypoplasia, hypodontia, microdontia, protuberant periumbilical skin, sensorineural hearing loss, and congenital cardiac or renal anomalies syndrome that has material basis in heterozygous mutation in the FOXC1 gene on chromosome 6p25.
Identifier: DOID:0110122
Synonyms: anterior chamber cleavage syndrome; anterior segment mesenchymal dysgenesis; Axenfeld-Rieger anomaly with cardiac defects and/or sensorineural hearing loss; RIEG3; Rieger syndrome type 3
Parent terms: is a Axenfeld-Rieger syndrome
